Organism: Homo sapiens
Source: Harmonizome dataset DisGeNET Gene-Disease Associations
Set type: disease
Association: gene-disease associations curated from genetic association studies
Measurement: genetic association by data aggregation from genome-wide association and other genetic association studies

Genes (7):
- ACHE (acetylcholinesterase (Yt blood group))
- LAMA3 (laminin subunit alpha 3)
- ITGA6 (integrin subunit alpha 6)
- AFP (alpha fetoprotein)
- PLEC (plectin)
- ITGB4 (integrin subunit beta 4)
- LAMC2 (laminin subunit gamma 2)

Gene list: Pyloric Atresia
Link: https://www.disgenet.org/browser/0/1/0/C0266159
